Organism: Caenorhabditis elegans
Source: WormBase phenotype annotations

Genes whose perturbation gives this phenotype (5):
- che-2 (WD_REPEATS_REGION domain-containing protein): (allele) WBPaper00000214
- che-3 (Cytoplasmic dynein 2 heavy chain 1): (allele) WBPaper00000214
- daf-6 (SSD domain-containing protein): (allele) WBPaper00000503
- dig-1 (Mesocentin): (allele) WBPaper00062064
- K07E12.10: (allele) WBPaper00062064

Phenotype: amphid sheath cell morphology variant
Animals exhibit variations in the structure or composition of the amphid sensillum cell that ensheathes the dendrite tips of channel neurons and wing cell dedritic processes, from that observed in control animals. Sheath cells in C.elegans have highly invaginated and vesiculated surfaces, which provide a specialized environment for the dendritic structures.
Identifier: WBPhenotype:0000300
Parent terms: is a neuronal sheath cell morphology variant; is a amphid phasmid sensillum morphology variant
